Organism: Escherichia coli K-12
Source: Gene Ontology annotations
Aspect: molecular function
Evidence codes: IBA biological aspect of ancestor; IDA direct assay; IEA electronic annotation

Genes annotated directly (10):
- hcaD (putative 3-phenylpropionate/cinnamate dioxygenase ferredoxin reductase subunit): enables, IBA
- rsxB (SoxR): contributes to, IDA PMID:35344189
- ftp (FAD:protein FMN transferase): contributes to, IDA PMID:35344189
- rclA (cupric reductase RclA): enables, IDA PMID:27507969
- rsxC (SoxR): contributes to, IDA PMID:35344189; IBA
- rsxG (SoxR): contributes to, IDA PMID:35344189
- rsxA (SoxR): contributes to, IDA PMID:35344189
- rsxD (SoxR): contributes to, IDA PMID:35344189
- rseC (regulatory protein RseC): enables, IDA PMID:35344189
- hcr: enables, IDA PMID:10651802

Genes annotated directly: enables, IEA (9):
hycE, nuoA, nuoI, hyfH, nuoG, nuoC, hycF, hyfG, nuoK

Further genes annotated to more specific terms (29):
azoR, fdhF, hycC, hycG, hyfB, hyfD, hyfI, kefF, kefG, mdaB, ndh, nfsA, nfsB, nuoB, nuoE, nuoF, nuoH, nuoJ, nuoL, nuoM, nuoN, preA, preT, qorA, qorB,
sthA, wrbA, ycaK, yieF

GO term: oxidoreductase activity, acting on NAD(P)H
Catalysis of an oxidation-reduction (redox) reaction in which NADH or NADPH acts as a hydrogen or electron donor and reduces a hydrogen or electron acceptor.
Identifier: GO:0016651
Parent terms: is a oxidoreductase activity
Child terms with annotated genes: NADH dehydrogenase activity (31); NADPH dehydrogenase activity (8); oxidoreductase activity, acting on NAD(P)H as acceptor (2); oxidoreductase activity, acting on NAD(P)H, quinone or similar compound as acceptor (33)
